Organism: Danio rerio
Source: Alliance of Genome Resources disease annotations
Evidence codes: IEA electronic annotation

Associated genes (1):
- tubgcp4 (tubulin gamma complex component 4): implicated via orthology, IEA based on TUBGCP4 (Hsa)

Disease: microcephaly and chorioretinopathy 3
A syndrome that is characterized by congenital microcephaly and chorioretinal dysplasia associated with poor vision and nystagmus and has material basis in compound heterozygous mutation in the TUBGCP4 gene.
Identifier: DOID:0080107
Synonyms: AUTOSOMAL RECESSIVE CHORIORETINOPATHY-MICROCEPHALY SYNDROME; MCCRP3; Microcephaly and Chorioretinopathy, Autosomal Recessive, 3; TUBGCP4-RELATED CONDITION; TUBGCP4-RELATED DISORDERS
Parent terms: is a autosomal recessive disease; is a Microcephaly and Chorioretinopathy
